GO term: secretion of lysosomal enzymes
Species: Mus musculus
Database: Gene Ontology annotations
Description: The controlled release of lysosomal enzymes by a cell.
Identifier: GO:0033299
Parent terms: is a protein secretion
Aspect: biological process
Evidence codes: IBA biological aspect of ancestor; IDA direct assay; IMP mutant phenotype

Genes annotated directly (8):
- Bloc1s3 (biogenesis of lysosomal organelles complex-1, subunit 3): acts upstream of or within, IMP PMID:7089489
- Bloc1s6 (biogenesis of lysosomal organelles complex-1, subunit 6, pallidin): acts upstream of or within, IMP PMID:7089489
- Gnptab (N-acetylglucosamine-1-phosphate transferase, alpha and beta subunits): acts upstream of or within, IMP PMID:19710420
- Hps1 (HPS1, biogenesis of lysosomal organelles complex 3 subunit 1): acts upstream of or within, IMP PMID:7089489
- Lyst (lysosomal trafficking regulator): acts upstream of or within, IMP (occurs in metanephros) PMID:408; IMP (occurs in urine) PMID:408; IMP PMID:7089489
- M6pr (mannose-6-phosphate receptor, cation dependent): acts upstream of or within, IDA PMID:19710420
- Nagpa (N-acetylglucosamine-1-phosphodiester alpha-N-acetylglucosaminidase): acts upstream of or within, IMP PMID:19710420 | involved in, IBA
- Pikfyve (phosphoinositide kinase, FYVE type zinc finger containing): involved in, IMP PMID:25178411
